Gene list: MP_INCREASED_SUSCEPTIBILITY_TO_FUNGAL_INFECTION
Species: Mus musculus
Database: MSigDB 2026.2.Mm, Mammalian Phenotype Ontology
Description: greater likelihood that an organism will develop ill effects from infection by a yeast or mold, or from components of, or toxins produced by, these organisms
Exact source: MP:0005399

Members (25):
Aire Akna Camp Card9 Ccr1 Ccr5 Cebpb Cers3 Clec4e Clec4n Clec7a Csf2 Defb3 Fut2 Git2 Gpr34 Il22 Il6 Jdp2 Mpo Ncf2 Plau Psme3 Ptx3 Tnf
